regulation of inflammatory response (GO:0050727)
Homo sapiens, miEAA, GO Annotations indirect mature

microRNAs (1014):
hsa-let-7a-5p, hsa-let-7b-5p, hsa-let-7c-3p, hsa-let-7c-5p, hsa-let-7d-3p, hsa-let-7d-5p, hsa-let-7e-5p, hsa-let-7f-5p, hsa-let-7g-5p, hsa-let-7i-5p, hsa-miR-1-3p, hsa-miR-100-3p, hsa-miR-100-5p, hsa-miR-101-3p, hsa-miR-103a-2-5p, hsa-miR-105-5p, hsa-miR-106a-3p, hsa-miR-106a-5p, hsa-miR-106b-5p, hsa-miR-107, hsa-miR-10a-5p, hsa-miR-10b-5p, hsa-miR-1181, hsa-miR-1183, hsa-miR-1193,
hsa-miR-1199-5p, hsa-miR-1200, hsa-miR-1207-5p, hsa-miR-122-5p, hsa-miR-1227-3p, hsa-miR-1228-3p, hsa-miR-1229-3p, hsa-miR-122b-3p, hsa-miR-1233-5p, hsa-miR-1236-3p, hsa-miR-1237-5p, hsa-miR-124-3p, hsa-miR-124-5p, hsa-miR-1245b-5p, hsa-miR-1249-5p, hsa-miR-1251-3p, hsa-miR-1252-3p, hsa-miR-1253, hsa-miR-1255a, hsa-miR-1255b-5p, hsa-miR-1256, hsa-miR-1258, hsa-miR-125a-3p, hsa-miR-125a-5p, hsa-miR-125b-5p,
hsa-miR-126-5p, hsa-miR-1261, hsa-miR-1262, hsa-miR-1264, hsa-miR-1266-5p, hsa-miR-127-3p, hsa-miR-1272, hsa-miR-1273c, hsa-miR-1273h-5p, hsa-miR-1277-3p, hsa-miR-1277-5p, hsa-miR-128-1-5p, hsa-miR-128-2-5p, hsa-miR-128-3p, hsa-miR-1281, hsa-miR-1285-3p, hsa-miR-1289, hsa-miR-129-5p, hsa-miR-1292-3p, hsa-miR-1293, hsa-miR-1294, hsa-miR-1301-3p, hsa-miR-1303, hsa-miR-1305, hsa-miR-1306-5p,
hsa-miR-130a-3p, hsa-miR-130a-5p, hsa-miR-130b-3p, hsa-miR-130b-5p, hsa-miR-132-3p, hsa-miR-1321, hsa-miR-1322, hsa-miR-1324, hsa-miR-135a-5p, hsa-miR-135b-3p, hsa-miR-137-3p, hsa-miR-138-5p, hsa-miR-139-3p, hsa-miR-141-3p, hsa-miR-142-3p, hsa-miR-142-5p, hsa-miR-143-3p, hsa-miR-144-3p, hsa-miR-145-5p, hsa-miR-1468-3p, hsa-miR-146a-5p, hsa-miR-146b-5p, hsa-miR-1470, hsa-miR-148a-3p, hsa-miR-148a-5p,
hsa-miR-148b-3p, hsa-miR-148b-5p, hsa-miR-149-3p, hsa-miR-149-5p, hsa-miR-150-3p, hsa-miR-150-5p, hsa-miR-152-3p, hsa-miR-153-5p, hsa-miR-1537-5p, hsa-miR-1538, hsa-miR-154-3p, hsa-miR-154-5p, hsa-miR-155-3p, hsa-miR-155-5p, hsa-miR-15a-5p, hsa-miR-15b-3p, hsa-miR-15b-5p, hsa-miR-16-5p, hsa-miR-17-3p, hsa-miR-17-5p, hsa-miR-181a-2-3p, hsa-miR-181a-5p, hsa-miR-181b-5p, hsa-miR-181d-3p, hsa-miR-182-5p,
hsa-miR-1827, hsa-miR-183-3p, hsa-miR-183-5p, hsa-miR-185-5p, hsa-miR-186-3p, hsa-miR-186-5p, hsa-miR-187-3p, hsa-miR-188-3p, hsa-miR-18a-3p, hsa-miR-1909-3p, hsa-miR-190a-3p, hsa-miR-191-5p, hsa-miR-1910-3p, hsa-miR-1913, hsa-miR-1914-3p, hsa-miR-1915-3p, hsa-miR-192-3p, hsa-miR-192-5p, hsa-miR-193b-3p, hsa-miR-195-5p, hsa-miR-196a-5p, hsa-miR-197-3p, hsa-miR-1976, hsa-miR-199a-3p, hsa-miR-199a-5p,
hsa-miR-19a-3p, hsa-miR-19b-3p, hsa-miR-200a-3p, hsa-miR-200b-3p, hsa-miR-200c-3p, hsa-miR-202-3p, hsa-miR-202-5p, hsa-miR-203a-3p, hsa-miR-204-5p, hsa-miR-205-5p, hsa-miR-208a-3p, hsa-miR-208a-5p, hsa-miR-208b-3p, hsa-miR-208b-5p, hsa-miR-20a-5p, hsa-miR-20b-3p, hsa-miR-20b-5p, hsa-miR-21-3p, hsa-miR-21-5p, hsa-miR-211-3p, hsa-miR-211-5p, hsa-miR-2110, hsa-miR-2114-3p, hsa-miR-2115-5p, hsa-miR-212-5p,
hsa-miR-214-5p, hsa-miR-215-3p, hsa-miR-215-5p, hsa-miR-216a-3p, hsa-miR-216a-5p, hsa-miR-217-5p, hsa-miR-218-5p, hsa-miR-219b-3p, hsa-miR-22-3p, hsa-miR-221-3p, hsa-miR-222-3p, hsa-miR-223-5p, hsa-miR-2277-3p, hsa-miR-2355-3p, hsa-miR-2355-5p, hsa-miR-2392, hsa-miR-23a-3p, hsa-miR-23b-3p, hsa-miR-23c, hsa-miR-24-3p, hsa-miR-2467-3p, hsa-miR-25-3p, hsa-miR-2682-3p, hsa-miR-2682-5p, hsa-miR-26a-1-3p,
hsa-miR-26a-5p, hsa-miR-26b-5p, hsa-miR-27a-3p, hsa-miR-27b-3p, hsa-miR-27b-5p, hsa-miR-29a-5p, hsa-miR-29b-3p, hsa-miR-301a-3p, hsa-miR-301b-3p, hsa-miR-302a-3p, hsa-miR-302a-5p, hsa-miR-302b-3p, hsa-miR-302b-5p, hsa-miR-302c-3p, hsa-miR-302c-5p, hsa-miR-302d-3p, hsa-miR-302d-5p, hsa-miR-302e, hsa-miR-302f, hsa-miR-3064-3p, hsa-miR-3064-5p, hsa-miR-3065-5p, hsa-miR-30a-3p, hsa-miR-30a-5p, hsa-miR-30b-3p,
hsa-miR-30b-5p, hsa-miR-30c-1-3p, hsa-miR-30c-2-3p, hsa-miR-30c-5p, hsa-miR-30d-3p, hsa-miR-30d-5p, hsa-miR-30e-3p, hsa-miR-30e-5p, hsa-miR-31-5p, hsa-miR-3122, hsa-miR-3123, hsa-miR-3124-3p, hsa-miR-3125, hsa-miR-3127-3p, hsa-miR-3133, hsa-miR-3134, hsa-miR-3135b, hsa-miR-3137, hsa-miR-3140-3p, hsa-miR-3140-5p, hsa-miR-3142, hsa-miR-3148, hsa-miR-3150b-3p, hsa-miR-3153, hsa-miR-3154,
hsa-miR-3156-3p, hsa-miR-3159, hsa-miR-3160-3p, hsa-miR-3160-5p, hsa-miR-3161, hsa-miR-3162-3p, hsa-miR-3164, hsa-miR-3168, hsa-miR-3176, hsa-miR-3179, hsa-miR-3180, hsa-miR-3180-3p, hsa-miR-3180-5p, hsa-miR-3182, hsa-miR-3183, hsa-miR-3184-5p, hsa-miR-3185, hsa-miR-3187-5p, hsa-miR-3189-3p, hsa-miR-3194-5p, hsa-miR-3196, hsa-miR-3198, hsa-miR-32-3p, hsa-miR-32-5p, hsa-miR-3200-5p,
hsa-miR-3201, hsa-miR-3202, hsa-miR-320a-3p, hsa-miR-320b, hsa-miR-320c, hsa-miR-320d, hsa-miR-320e, hsa-miR-323a-3p, hsa-miR-324-3p, hsa-miR-324-5p, hsa-miR-329-3p, hsa-miR-330-3p, hsa-miR-331-5p, hsa-miR-335-3p, hsa-miR-335-5p, hsa-miR-337-3p, hsa-miR-338-3p, hsa-miR-339-5p, hsa-miR-33a-3p, hsa-miR-33a-5p, hsa-miR-33b-3p, hsa-miR-33b-5p, hsa-miR-342-3p, hsa-miR-346, hsa-miR-34a-3p,
hsa-miR-34a-5p, hsa-miR-34b-3p, hsa-miR-34b-5p, hsa-miR-34c-3p, hsa-miR-3529-3p, hsa-miR-3606-3p, hsa-miR-3606-5p, hsa-miR-3609, hsa-miR-361-3p, hsa-miR-3611, hsa-miR-3612, hsa-miR-3613-3p, hsa-miR-3614-5p, hsa-miR-362-3p, hsa-miR-362-5p, hsa-miR-363-3p, hsa-miR-363-5p, hsa-miR-3646, hsa-miR-3652, hsa-miR-3659, hsa-miR-3660, hsa-miR-3662, hsa-miR-3663-5p, hsa-miR-3664-3p, hsa-miR-3665,
hsa-miR-3666, hsa-miR-3667-3p, hsa-miR-3668, hsa-miR-367-3p, hsa-miR-367-5p, hsa-miR-3670, hsa-miR-3671, hsa-miR-3672, hsa-miR-3674, hsa-miR-3677-5p, hsa-miR-3679-3p, hsa-miR-3680-3p, hsa-miR-3681-3p, hsa-miR-3683, hsa-miR-3685, hsa-miR-3686, hsa-miR-3688-5p, hsa-miR-3689a-3p, hsa-miR-3689a-5p, hsa-miR-3689b-3p, hsa-miR-3689b-5p, hsa-miR-3689c, hsa-miR-3689e, hsa-miR-3689f, hsa-miR-3691-5p,
hsa-miR-370-5p, hsa-miR-371a-3p, hsa-miR-371a-5p, hsa-miR-371b-3p, hsa-miR-371b-5p, hsa-miR-372-3p, hsa-miR-372-5p, hsa-miR-373-3p, hsa-miR-373-5p, hsa-miR-374a-5p, hsa-miR-374b-3p, hsa-miR-375-3p, hsa-miR-376b-5p, hsa-miR-376c-5p, hsa-miR-377-3p, hsa-miR-378a-5p, hsa-miR-379-3p, hsa-miR-380-3p, hsa-miR-380-5p, hsa-miR-382-5p, hsa-miR-383-3p, hsa-miR-384, hsa-miR-3908, hsa-miR-3910, hsa-miR-3912-5p,
hsa-miR-3913-5p, hsa-miR-3916, hsa-miR-3919, hsa-miR-3920, hsa-miR-3922-3p, hsa-miR-3922-5p, hsa-miR-3924, hsa-miR-3925-3p, hsa-miR-3925-5p, hsa-miR-3926, hsa-miR-3927-5p, hsa-miR-3929, hsa-miR-3934-5p, hsa-miR-3938, hsa-miR-3939, hsa-miR-3941, hsa-miR-3942-5p, hsa-miR-3944-5p, hsa-miR-3974, hsa-miR-410-3p, hsa-miR-411-3p, hsa-miR-412-3p, hsa-miR-421, hsa-miR-423-5p, hsa-miR-4251,
hsa-miR-4252, hsa-miR-4253, hsa-miR-4256, hsa-miR-4261, hsa-miR-4264, hsa-miR-4265, hsa-miR-4266, hsa-miR-4267, hsa-miR-4270, hsa-miR-4272, hsa-miR-4273, hsa-miR-4276, hsa-miR-4279, hsa-miR-4284, hsa-miR-4286, hsa-miR-4287, hsa-miR-4289, hsa-miR-429, hsa-miR-4292, hsa-miR-4294, hsa-miR-4295, hsa-miR-4296, hsa-miR-4300, hsa-miR-4301, hsa-miR-4302,
hsa-miR-4303, hsa-miR-4306, hsa-miR-4307, hsa-miR-4308, hsa-miR-4309, hsa-miR-431-5p, hsa-miR-4310, hsa-miR-4311, hsa-miR-4317, hsa-miR-4319, hsa-miR-4322, hsa-miR-4325, hsa-miR-4329, hsa-miR-4421, hsa-miR-4423-3p, hsa-miR-4426, hsa-miR-4427, hsa-miR-4429, hsa-miR-4430, hsa-miR-4432, hsa-miR-4433a-3p, hsa-miR-4436a, hsa-miR-4438, hsa-miR-4441, hsa-miR-4446-3p,
hsa-miR-4452, hsa-miR-4458, hsa-miR-4469, hsa-miR-4476, hsa-miR-4477a, hsa-miR-4478, hsa-miR-4480, hsa-miR-4483, hsa-miR-4486, hsa-miR-4488, hsa-miR-4495, hsa-miR-4496, hsa-miR-449c-5p, hsa-miR-4500, hsa-miR-4504, hsa-miR-4505, hsa-miR-450a-1-3p, hsa-miR-450b-5p, hsa-miR-4517, hsa-miR-4518, hsa-miR-451b, hsa-miR-452-5p, hsa-miR-4521, hsa-miR-4524a-3p, hsa-miR-4526,
hsa-miR-4528, hsa-miR-4530, hsa-miR-4534, hsa-miR-4537, hsa-miR-4539, hsa-miR-454-3p, hsa-miR-455-3p, hsa-miR-4633-5p, hsa-miR-4635, hsa-miR-4639-5p, hsa-miR-4643, hsa-miR-4644, hsa-miR-4645-3p, hsa-miR-4646-3p, hsa-miR-4647, hsa-miR-4648, hsa-miR-4649-3p, hsa-miR-4649-5p, hsa-miR-4652-3p, hsa-miR-4654, hsa-miR-4659a-3p, hsa-miR-4659b-3p, hsa-miR-466, hsa-miR-4662a-5p, hsa-miR-4662b,
hsa-miR-4667-3p, hsa-miR-4668-5p, hsa-miR-4670-3p, hsa-miR-4675, hsa-miR-4676-3p, hsa-miR-4676-5p, hsa-miR-4677-5p, hsa-miR-4678, hsa-miR-4680-3p, hsa-miR-4680-5p, hsa-miR-4682, hsa-miR-4684-5p, hsa-miR-4685-3p, hsa-miR-4685-5p, hsa-miR-4688, hsa-miR-4691-5p, hsa-miR-4695-5p, hsa-miR-4696, hsa-miR-4697-5p, hsa-miR-4698, hsa-miR-4701-3p, hsa-miR-4703-5p, hsa-miR-4709-5p, hsa-miR-4710, hsa-miR-4711-3p,
hsa-miR-4712-3p, hsa-miR-4713-3p, hsa-miR-4713-5p, hsa-miR-4714-5p, hsa-miR-4715-3p, hsa-miR-4716-3p, hsa-miR-4716-5p, hsa-miR-4720-3p, hsa-miR-4722-5p, hsa-miR-4723-3p, hsa-miR-4723-5p, hsa-miR-4724-5p, hsa-miR-4727-5p, hsa-miR-4728-5p, hsa-miR-4729, hsa-miR-4732-5p, hsa-miR-4733-5p, hsa-miR-4735-5p, hsa-miR-4736, hsa-miR-4739, hsa-miR-4741, hsa-miR-4742-3p, hsa-miR-4743-3p, hsa-miR-4745-3p, hsa-miR-4751,
hsa-miR-4752, hsa-miR-4753-3p, hsa-miR-4755-5p, hsa-miR-4756-5p, hsa-miR-4757-5p, hsa-miR-4761-5p, hsa-miR-4762-3p, hsa-miR-4762-5p, hsa-miR-4763-3p, hsa-miR-4766-3p, hsa-miR-4766-5p, hsa-miR-4768-3p, hsa-miR-4768-5p, hsa-miR-4769-3p, hsa-miR-4769-5p, hsa-miR-4770, hsa-miR-4773, hsa-miR-4775, hsa-miR-4778-3p, hsa-miR-4780, hsa-miR-4781-5p, hsa-miR-4782-3p, hsa-miR-4784, hsa-miR-4785, hsa-miR-4786-3p,
hsa-miR-4789-3p, hsa-miR-4789-5p, hsa-miR-4791, hsa-miR-4793-3p, hsa-miR-4794, hsa-miR-4796-3p, hsa-miR-4797-3p, hsa-miR-4797-5p, hsa-miR-4802-5p, hsa-miR-4803, hsa-miR-4804-3p, hsa-miR-483-3p, hsa-miR-484, hsa-miR-485-5p, hsa-miR-486-3p, hsa-miR-486-5p, hsa-miR-487b-3p, hsa-miR-488-5p, hsa-miR-493-3p, hsa-miR-495-3p, hsa-miR-495-5p, hsa-miR-497-3p, hsa-miR-499a-5p, hsa-miR-5000-3p, hsa-miR-5003-3p,
hsa-miR-5006-3p, hsa-miR-5008-3p, hsa-miR-500a-5p, hsa-miR-500b-3p, hsa-miR-500b-5p, hsa-miR-5011-3p, hsa-miR-5011-5p, hsa-miR-504-3p, hsa-miR-505-3p, hsa-miR-507, hsa-miR-508-5p, hsa-miR-509-3p, hsa-miR-511-3p, hsa-miR-512-3p, hsa-miR-512-5p, hsa-miR-513a-3p, hsa-miR-513a-5p, hsa-miR-513c-3p, hsa-miR-515-3p, hsa-miR-515-5p, hsa-miR-516a-3p, hsa-miR-516b-3p, hsa-miR-5186, hsa-miR-5187-3p, hsa-miR-5187-5p,
hsa-miR-5189-5p, hsa-miR-5191, hsa-miR-5192, hsa-miR-5193, hsa-miR-5194, hsa-miR-5195-3p, hsa-miR-5195-5p, hsa-miR-5197-3p, hsa-miR-5197-5p, hsa-miR-519a-3p, hsa-miR-519b-3p, hsa-miR-519c-3p, hsa-miR-519d-3p, hsa-miR-519e-3p, hsa-miR-519e-5p, hsa-miR-520a-3p, hsa-miR-520a-5p, hsa-miR-520b-3p, hsa-miR-520c-3p, hsa-miR-520d-3p, hsa-miR-520e-3p, hsa-miR-525-5p, hsa-miR-526b-3p, hsa-miR-526b-5p, hsa-miR-532-5p,
hsa-miR-541-5p, hsa-miR-544a, hsa-miR-548a-5p, hsa-miR-548ab, hsa-miR-548ac, hsa-miR-548ad-5p, hsa-miR-548ae-5p, hsa-miR-548ah-5p, hsa-miR-548aj-5p, hsa-miR-548ak, hsa-miR-548am-5p, hsa-miR-548ap-5p, hsa-miR-548aq-5p, hsa-miR-548ar-5p, hsa-miR-548as-3p, hsa-miR-548as-5p, hsa-miR-548at-5p, hsa-miR-548au-5p, hsa-miR-548av-3p, hsa-miR-548av-5p, hsa-miR-548aw, hsa-miR-548ay-5p, hsa-miR-548b-3p, hsa-miR-548b-5p, hsa-miR-548bb-3p,
hsa-miR-548bb-5p, hsa-miR-548c-5p, hsa-miR-548d-3p, hsa-miR-548d-5p, hsa-miR-548f-5p, hsa-miR-548g-3p, hsa-miR-548g-5p, hsa-miR-548h-3p, hsa-miR-548h-5p, hsa-miR-548i, hsa-miR-548j-3p, hsa-miR-548j-5p, hsa-miR-548k, hsa-miR-548l, hsa-miR-548o-5p, hsa-miR-548p, hsa-miR-548q, hsa-miR-548w, hsa-miR-548x-5p, hsa-miR-548y, hsa-miR-548z, hsa-miR-550b-2-5p, hsa-miR-556-5p, hsa-miR-557, hsa-miR-5571-3p,
hsa-miR-5579-5p, hsa-miR-558, hsa-miR-5580-3p, hsa-miR-5583-3p, hsa-miR-5584-3p, hsa-miR-5586-3p, hsa-miR-5587-5p, hsa-miR-5588-3p, hsa-miR-559, hsa-miR-5590-3p, hsa-miR-5591-5p, hsa-miR-561-3p, hsa-miR-563, hsa-miR-564, hsa-miR-568, hsa-miR-5680, hsa-miR-5682, hsa-miR-5688, hsa-miR-5690, hsa-miR-5692a, hsa-miR-5696, hsa-miR-5698, hsa-miR-5699-3p, hsa-miR-570-3p, hsa-miR-575,
hsa-miR-576-3p, hsa-miR-577, hsa-miR-578, hsa-miR-5787, hsa-miR-579-3p, hsa-miR-580-3p, hsa-miR-581, hsa-miR-584-5p, hsa-miR-585-5p, hsa-miR-588, hsa-miR-589-5p, hsa-miR-590-3p, hsa-miR-591, hsa-miR-593-3p, hsa-miR-593-5p, hsa-miR-599, hsa-miR-601, hsa-miR-603, hsa-miR-605-5p, hsa-miR-607, hsa-miR-6073, hsa-miR-6077, hsa-miR-6081, hsa-miR-6083, hsa-miR-6088,
hsa-miR-612, hsa-miR-6124, hsa-miR-6131, hsa-miR-6132, hsa-miR-615-3p, hsa-miR-616-3p, hsa-miR-616-5p, hsa-miR-618, hsa-miR-620, hsa-miR-623, hsa-miR-624-3p, hsa-miR-627-3p, hsa-miR-629-3p, hsa-miR-630, hsa-miR-635, hsa-miR-640, hsa-miR-642b-5p, hsa-miR-649, hsa-miR-6499-3p, hsa-miR-650, hsa-miR-6500-3p, hsa-miR-6501-3p, hsa-miR-6501-5p, hsa-miR-6504-3p, hsa-miR-6504-5p,
hsa-miR-6507-3p, hsa-miR-6507-5p, hsa-miR-6509-3p, hsa-miR-6509-5p, hsa-miR-651-3p, hsa-miR-651-5p, hsa-miR-6511a-3p, hsa-miR-6511a-5p, hsa-miR-6511b-3p, hsa-miR-6512-3p, hsa-miR-6513-5p, hsa-miR-6514-3p, hsa-miR-6514-5p, hsa-miR-6515-3p, hsa-miR-6515-5p, hsa-miR-6516-5p, hsa-miR-656-3p, hsa-miR-657, hsa-miR-659-3p, hsa-miR-659-5p, hsa-miR-660-3p, hsa-miR-661, hsa-miR-664a-5p, hsa-miR-664b-3p, hsa-miR-665,
hsa-miR-670-5p, hsa-miR-6715b-3p, hsa-miR-6719-3p, hsa-miR-6720-5p, hsa-miR-6721-5p, hsa-miR-6722-3p, hsa-miR-6726-5p, hsa-miR-6728-3p, hsa-miR-6729-5p, hsa-miR-6730-3p, hsa-miR-6731-3p, hsa-miR-6731-5p, hsa-miR-6732-3p, hsa-miR-6733-3p, hsa-miR-6733-5p, hsa-miR-6734-3p, hsa-miR-6736-5p, hsa-miR-6737-3p, hsa-miR-6738-5p, hsa-miR-6739-3p, hsa-miR-6739-5p, hsa-miR-6740-3p, hsa-miR-6742-3p, hsa-miR-6743-5p, hsa-miR-6744-3p,
hsa-miR-6745, hsa-miR-6746-3p, hsa-miR-6746-5p, hsa-miR-6747-3p, hsa-miR-6748-5p, hsa-miR-6749-3p, hsa-miR-6751-3p, hsa-miR-6752-3p, hsa-miR-6754-3p, hsa-miR-6754-5p, hsa-miR-6756-3p, hsa-miR-6756-5p, hsa-miR-6757-3p, hsa-miR-6757-5p, hsa-miR-6758-3p, hsa-miR-6759-5p, hsa-miR-6761-5p, hsa-miR-6762-5p, hsa-miR-6764-5p, hsa-miR-6766-5p, hsa-miR-6769a-5p, hsa-miR-6769b-3p, hsa-miR-6769b-5p, hsa-miR-6770-5p, hsa-miR-6771-5p,
hsa-miR-6773-3p, hsa-miR-6774-5p, hsa-miR-6776-5p, hsa-miR-6777-5p, hsa-miR-6778-3p, hsa-miR-6778-5p, hsa-miR-6779-5p, hsa-miR-6780a-3p, hsa-miR-6780a-5p, hsa-miR-6780b-3p, hsa-miR-6781-3p, hsa-miR-6781-5p, hsa-miR-6784-3p, hsa-miR-6785-5p, hsa-miR-6788-5p, hsa-miR-6789-3p, hsa-miR-6790-3p, hsa-miR-6791-5p, hsa-miR-6792-3p, hsa-miR-6793-3p, hsa-miR-6794-5p, hsa-miR-6796-5p, hsa-miR-6797-5p, hsa-miR-6798-5p, hsa-miR-6799-5p,
hsa-miR-6800-5p, hsa-miR-6805-5p, hsa-miR-6806-5p, hsa-miR-6807-3p, hsa-miR-6807-5p, hsa-miR-6808-5p, hsa-miR-6809-3p, hsa-miR-6811-3p, hsa-miR-6816-5p, hsa-miR-6817-3p, hsa-miR-6817-5p, hsa-miR-6818-3p, hsa-miR-6819-3p, hsa-miR-6820-3p, hsa-miR-6821-3p, hsa-miR-6821-5p, hsa-miR-6822-3p, hsa-miR-6823-3p, hsa-miR-6825-5p, hsa-miR-6826-3p, hsa-miR-6832-3p, hsa-miR-6832-5p, hsa-miR-6833-3p, hsa-miR-6835-3p, hsa-miR-6836-5p,
hsa-miR-6837-3p, hsa-miR-6837-5p, hsa-miR-6840-3p, hsa-miR-6842-3p, hsa-miR-6843-3p, hsa-miR-6845-3p, hsa-miR-6845-5p, hsa-miR-6847-3p, hsa-miR-6847-5p, hsa-miR-6848-3p, hsa-miR-6849-3p, hsa-miR-6858-3p, hsa-miR-6859-5p, hsa-miR-6860, hsa-miR-6862-3p, hsa-miR-6862-5p, hsa-miR-6863, hsa-miR-6864-3p, hsa-miR-6866-5p, hsa-miR-6867-3p, hsa-miR-6868-3p, hsa-miR-6869-3p, hsa-miR-6869-5p, hsa-miR-6870-5p, hsa-miR-6871-5p,
hsa-miR-6873-3p, hsa-miR-6874-3p, hsa-miR-6875-3p, hsa-miR-6876-5p, hsa-miR-6877-3p, hsa-miR-6878-3p, hsa-miR-6878-5p, hsa-miR-6879-3p, hsa-miR-6880-5p, hsa-miR-6881-3p, hsa-miR-6882-3p, hsa-miR-6883-3p, hsa-miR-6883-5p, hsa-miR-6884-5p, hsa-miR-6885-3p, hsa-miR-6886-3p, hsa-miR-6888-5p, hsa-miR-6889-3p, hsa-miR-6889-5p, hsa-miR-6893-5p, hsa-miR-6895-3p, hsa-miR-7-1-3p, hsa-miR-7-2-3p, hsa-miR-7-5p, hsa-miR-7106-5p,
hsa-miR-7109-5p, hsa-miR-7110-3p, hsa-miR-7111-3p, hsa-miR-7111-5p, hsa-miR-7113-3p, hsa-miR-7114-5p, hsa-miR-7151-3p, hsa-miR-7151-5p, hsa-miR-7154-3p, hsa-miR-7156-5p, hsa-miR-7157-3p, hsa-miR-7157-5p, hsa-miR-7159-5p, hsa-miR-7160-5p, hsa-miR-7162-3p, hsa-miR-7162-5p, hsa-miR-744-3p, hsa-miR-744-5p, hsa-miR-7515, hsa-miR-760, hsa-miR-764, hsa-miR-765, hsa-miR-766-3p, hsa-miR-767-5p, hsa-miR-7703,
hsa-miR-7844-5p, hsa-miR-7852-3p, hsa-miR-7853-5p, hsa-miR-7854-3p, hsa-miR-7855-5p, hsa-miR-7975, hsa-miR-7977, hsa-miR-8054, hsa-miR-8055, hsa-miR-8056, hsa-miR-8057, hsa-miR-8065, hsa-miR-8082, hsa-miR-8084, hsa-miR-8085, hsa-miR-8087, hsa-miR-8485, hsa-miR-875-3p, hsa-miR-877-3p, hsa-miR-877-5p, hsa-miR-887-3p, hsa-miR-887-5p, hsa-miR-889-3p, hsa-miR-892c-3p, hsa-miR-9-5p,
hsa-miR-920, hsa-miR-922, hsa-miR-92a-3p, hsa-miR-92b-3p, hsa-miR-93-5p, hsa-miR-935, hsa-miR-938, hsa-miR-939-3p, hsa-miR-940, hsa-miR-942-5p, hsa-miR-943, hsa-miR-9500, hsa-miR-96-5p, hsa-miR-98-5p
